# Hyperoxic Lung Injury

Organism: Homo sapiens
Source: Rat Genome Database disease ontology annotations
Evidence codes: ISO sequence orthology

Damage to any compartment of the lung caused by an abnormal increase in the amount of oxygen.

Genes annotated directly (12):
- MIR21 (microRNA 21): ameliorates, ISO PMID:31537223 | exacerbates, ISO PMID:28627345
- XDH (xanthine dehydrogenase): ISO PMID:2549869
- ELANE (elastase, neutrophil expressed): treatment, ISO PMID:11104832
- NQO2 (N-ribosyldihydronicotinamide:quinone dehydrogenase 2): ISO PMID:16678022
- SHH (sonic hedgehog signaling molecule): ISO PMID:22641469
- FGF2 (fibroblast growth factor 2): ISO PMID:12626345
- PDGFB (platelet derived growth factor subunit B): ISO PMID:2696512
- HMOX1 (heme oxygenase 1): treatment, ISO PMID:23475767
- PTCH1 (patched 1): ISO PMID:22641469
- MMP9 (matrix metallopeptidase 9): treatment, ISO PMID:25760549
- NQO1 (NAD(P)H quinone dehydrogenase 1): ISO PMID:16678022
- CYP1A1 (cytochrome P450 family 1 subfamily A member 1): ISO PMID:24893714 | treatment, ISO PMID:15958656; ISO PMID:21745492

Identifier: DOID:9004237
Parent terms: is a Lung Injury; is a Hyperoxia
